GO term: L-asparagine transmembrane transporter activity
Species: Schizosaccharomyces pombe
Database: Gene Ontology annotations
Description: Enables the transfer of L-asparagine from one side of a membrane to the other. L-asparagine is the L-enantiomer of alpha-aminosuccinamic acid.
Identifier: GO:0015182
Parent terms: is a neutral L-amino acid transmembrane transporter activity; is a L-amino acid transmembrane transporter activity
Aspect: molecular function
Evidence codes: IMP mutant phenotype

Genes annotated directly (2):
- fnx1 (vacuolar amino acid transmembrane transporter Fnx1): enables, IMP PMID:18503766
- fnx2 (vacuolar amino acid transmembrane transporter Fnx2): enables, IMP PMID:18503766
